Organism: Drosophila melanogaster
Source: Alliance of Genome Resources disease annotations
Evidence codes: IEA electronic annotation

Associated genes (1):
- tj (traffic jam): implicated via orthology, IEA based on MAF (Hsa), Maf (Mmu)

Disease: cataract 21 multiple types
A cataract that has material basis in heterozygous mutation in the MAF gene on chromosome 16q23.
Identifier: DOID:0110256
Synonyms: cataract 21 multiple types, with or without microcornea; CCA4; congenital cataract, cerulean type, 4; CTRCT21; pulverulent cataract, juvenile-onset
Parent terms: is a autosomal dominant disease; is a cataract
